Organism: Homo sapiens
Source: miEAA, NPInter mature

microRNAs (23):
- hsa-miR-106a-3p
- hsa-miR-130a-3p
- hsa-miR-130b-3p
- hsa-miR-149-3p
- hsa-miR-181b-3p
- hsa-miR-217-5p
- hsa-miR-301a-3p
- hsa-miR-301b-3p
- hsa-miR-3064-3p
- hsa-miR-346
- hsa-miR-3666
- hsa-miR-370-3p
- hsa-miR-378a-5p
- hsa-miR-378c
- hsa-miR-422a
- hsa-miR-4262
- hsa-miR-4295
- hsa-miR-454-3p
- hsa-miR-543
- hsa-miR-6504-3p
- hsa-miR-668-3p
- hsa-miR-6893-3p
- hsa-miR-758-3p

microRNA set: LOC92249
